Organism: Homo sapiens
Source: PTMsigDB
Category: kinase substrate sites curated by PhosphoSitePlus

Substrates and sites (6):
- MAPK9 (mitogen-activated protein kinase 9): Y185
- MAPK8 (mitogen-activated protein kinase 8): Y185; Y185; T183; T228; S377; T183; S284; Y185
- MAPK10 (mitogen-activated protein kinase 10): Y223; Y223
- MAPK14 (mitogen-activated protein kinase 14): T180; Y182
- RXRA (retinoid X receptor alpha): Y249
- MAP2K4 (mitogen-activated protein kinase kinase 4): S257; T261

Kinase: MKK4/MAP2K4
